Abnormal duodenum morphology
Homo sapiens, Human Phenotype Ontology gene annotations

An abnormality of the duodenum, i.e., the first section of the small intestine.

Identifier: HP:0002246
Synonyms: Abnormality of the duodenum
Parent terms: is a Abnormal small intestine morphology
Child terms with annotated genes: Duodenal atresia (47); Duodenal ulcer (10); Megaduodenum (3); Duodenitis (6); Duodenal stenosis (28)

Genes with this phenotype in their diseases (2):
- RBM10 (RNA binding motif protein 10): TARP syndrome (ORPHA:2886, very rare)
- CHST14 (carbohydrate sulfotransferase 14): Ehlers-Danlos syndrome, musculocontractural type 1 (OMIM:601776)

Further genes annotated to more specific terms (88):
EP300 PIGN BRIP1 SUFU FANCM PTCRA PLG PLA2G4A RFX6 ERCC4 SIX3 DISP1 RTTN PALB2 SHH CDKN2B WBP11 PORCN MYH11 CAMK2A BRCA2 FANCA IPO8 XRCC2 RERE
DYRK1A RAD51 FANCL RAD21 FANCF BUB3 FGF8 STAT3 CEP57 FLI1 CHD7 TTC7A SMAD4 SLX4 CDC45 STAG2 MAD2L2 RFWD3 RAD51C CFAP45 BUB1B ZIC3 FBN2 BUB1 TGIF1
FGFR1 TRIP13 IRF4 ADAM17 FANCE FOXF1 UBE2T CENPF FAAP100 FANCI MYCN KDM3B WNT7B FANCC ARID1B STRA6 CARD8 SALL1 CRIPTO GAS1 FOXH1 FANCG NODAL ACTG2 CDKN1B
FBXO22 DLL1 CDON XYLT2 FANCD2 PTCH1 FANCB MEN1 BRCA1 SYK FLT3LG ZIC2 GLI2
